Sofosbuvir-Down Sars-Cov-2-S3-2
Homo sapiens, Enrichr library Enrichr Users Contributed Lists 2020

Set type: gene lists contributed by users
Resource: https://maayanlab.cloud/Enrichr

Up-regulated or higher (45):
ANXA1 BIRC3 BST2 CDC25B CSTA DTX3L EPSTI1 FSTL3 GBP5 HELZ2 HERC6 ICAM1 IFI35 IFI44 IFI44L IFIH1 IFIT1 IFIT1B IFIT3 IFITM2 IFITM3 IL7R IRF9 ISG15 KRT23
LAMP3 LAP3 MX1 MX2 NCF2 PLEK2 PLSCR1 SAMD9L SAMHD1 SLFN5 SLPI SRM STAP2 TFPI2 TLCD1 TRIM14 TRIM21 UBE2L6 USB1 XAF1
